microRNA set: negative regulation of triglyceride biosynthetic process (GO:0010868)
Species: Homo sapiens
Database: miEAA, GO Annotations indirect mature

microRNAs (178):
hsa-let-7a-5p, hsa-let-7c-5p, hsa-miR-101-3p, hsa-miR-103a-3p, hsa-miR-106a-5p, hsa-miR-106b-5p, hsa-miR-107, hsa-miR-1237-5p, hsa-miR-124-3p, hsa-miR-126-3p, hsa-miR-128-3p, hsa-miR-1302, hsa-miR-1303, hsa-miR-130a-3p, hsa-miR-130b-3p, hsa-miR-132-3p, hsa-miR-133b, hsa-miR-138-5p, hsa-miR-142-3p, hsa-miR-142-5p, hsa-miR-144-3p, hsa-miR-148a-3p, hsa-miR-148b-3p, hsa-miR-152-3p, hsa-miR-155-3p,
hsa-miR-155-5p, hsa-miR-15a-5p, hsa-miR-15b-5p, hsa-miR-16-5p, hsa-miR-17-5p, hsa-miR-181a-5p, hsa-miR-181b-5p, hsa-miR-181c-5p, hsa-miR-182-3p, hsa-miR-182-5p, hsa-miR-190a-3p, hsa-miR-192-5p, hsa-miR-195-5p, hsa-miR-197-3p, hsa-miR-199a-5p, hsa-miR-199b-5p, hsa-miR-200c-3p, hsa-miR-203a-3p, hsa-miR-204-5p, hsa-miR-2052, hsa-miR-20a-5p, hsa-miR-20b-5p, hsa-miR-214-3p, hsa-miR-215-5p, hsa-miR-216a-5p,
hsa-miR-217-5p, hsa-miR-22-3p, hsa-miR-221-3p, hsa-miR-223-3p, hsa-miR-223-5p, hsa-miR-23b-3p, hsa-miR-24-3p, hsa-miR-25-3p, hsa-miR-27a-3p, hsa-miR-28-5p, hsa-miR-296-3p, hsa-miR-29c-3p, hsa-miR-301a-3p, hsa-miR-301b-3p, hsa-miR-302a-3p, hsa-miR-302b-3p, hsa-miR-302c-3p, hsa-miR-302d-3p, hsa-miR-302e, hsa-miR-3122, hsa-miR-3192-5p, hsa-miR-32-5p, hsa-miR-331-3p, hsa-miR-34a-3p, hsa-miR-34a-5p,
hsa-miR-3529-3p, hsa-miR-3609, hsa-miR-3619-5p, hsa-miR-363-3p, hsa-miR-3666, hsa-miR-367-3p, hsa-miR-370-5p, hsa-miR-372-3p, hsa-miR-373-3p, hsa-miR-379-3p, hsa-miR-380-3p, hsa-miR-384, hsa-miR-3913-5p, hsa-miR-3939, hsa-miR-411-3p, hsa-miR-424-5p, hsa-miR-4252, hsa-miR-4295, hsa-miR-4298, hsa-miR-4328, hsa-miR-4425, hsa-miR-4474-5p, hsa-miR-4488, hsa-miR-4495, hsa-miR-449a,
hsa-miR-449b-5p, hsa-miR-454-3p, hsa-miR-4639-5p, hsa-miR-4696, hsa-miR-4697-5p, hsa-miR-4698, hsa-miR-4701-5p, hsa-miR-4731-3p, hsa-miR-4796-3p, hsa-miR-4801, hsa-miR-486-3p, hsa-miR-497-5p, hsa-miR-5011-5p, hsa-miR-503-5p, hsa-miR-510-3p, hsa-miR-519d-3p, hsa-miR-520a-3p, hsa-miR-520b-3p, hsa-miR-520c-3p, hsa-miR-520d-3p, hsa-miR-520e-3p, hsa-miR-520f-3p, hsa-miR-526b-3p, hsa-miR-543, hsa-miR-548a-5p,
hsa-miR-548ab, hsa-miR-548ad-5p, hsa-miR-548ae-5p, hsa-miR-548ag, hsa-miR-548ah-5p, hsa-miR-548ai, hsa-miR-548ak, hsa-miR-548am-5p, hsa-miR-548ap-5p, hsa-miR-548aq-5p, hsa-miR-548ar-5p, hsa-miR-548as-5p, hsa-miR-548at-5p, hsa-miR-548au-5p, hsa-miR-548ay-5p, hsa-miR-548b-5p, hsa-miR-548ba, hsa-miR-548bb-5p, hsa-miR-548c-5p, hsa-miR-548d-5p, hsa-miR-548h-5p, hsa-miR-548i, hsa-miR-548j-5p, hsa-miR-548o-5p, hsa-miR-548w,
hsa-miR-548y, hsa-miR-559, hsa-miR-5694, hsa-miR-570-5p, hsa-miR-579-3p, hsa-miR-588, hsa-miR-590-3p, hsa-miR-616-3p, hsa-miR-6165, hsa-miR-636, hsa-miR-656-3p, hsa-miR-664b-3p, hsa-miR-668-3p, hsa-miR-6776-3p, hsa-miR-6823-5p, hsa-miR-6838-5p, hsa-miR-6846-5p, hsa-miR-6848-5p, hsa-miR-6858-3p, hsa-miR-761, hsa-miR-770-5p, hsa-miR-8485, hsa-miR-873-5p, hsa-miR-9-5p, hsa-miR-92a-1-5p,
hsa-miR-92a-3p, hsa-miR-92b-3p, hsa-miR-93-5p
